gallbladder cancer
Drosophila melanogaster, Alliance of Genome Resources disease annotations

A biliary tract cancer that is located in the gallbladder.

Identifier: DOID:3121
Synonyms: cancer of gallbladder; gallbladder Ca; gall bladder cancer; gall bladder cancers; gallbladder cancers; localized malignant gallbladder neoplasm
Parent terms: is a biliary tract cancer; is a Gallbladder Neoplasms
Child terms with annotated genes: gallbladder carcinoma (21)
Evidence codes: IEA electronic annotation

Associated genes (13):
- rictor (rapamycin-insensitive companion of Tor): implicated via orthology, IEA based on RICTOR (Hsa)
- Jra (Jun-related antigen): marker via orthology, IEA based on JUNB (Hsa)
- spo (spook): implicated via orthology, IEA based on CYP17A1 (Hsa); IEA based on CYP1A1 (Hsa)
- LRP1 (LDL receptor protein 1): implicated via orthology, IEA based on LRP1B (Hsa)
- Axn (Axin): implicated via orthology, IEA based on AXIN2 (Hsa)
- Keap1 (Keap1): implicated via orthology, IEA based on KEAP1 (Hsa)
- Apc2 (Adenomatous polyposis coli 2): implicated via orthology, IEA based on APC (Hsa)
- ci (cubitus interruptus): implicated via orthology, IEA based on GLI1 (Hsa)
- Calr (Calreticulin): marker via orthology, IEA based on CALR (Hsa)
- spok (spookier): implicated via orthology, IEA based on CYP1A1 (Hsa)
- su(r) (suppressor of rudimentary): marker via orthology, IEA based on DPYD (Hsa)
- XRCC1 (XRCC1): implicated via orthology, IEA based on XRCC1 (Hsa)
- Apc (APC-like): implicated via orthology, IEA based on APC (Hsa)

Further genes annotated to more specific terms (21):
- Rac1 (Rac1)
- CG4332 (uncharacterized protein)
- Ance-3 (Ance-3)
- Diap1 (Death-associated inhibitor of apoptosis 1)
- Rac2 (Rac2)
- Ance-2 (Ance-2)
- tsr (twinstar)
- pyd (polychaetoid)
- Ance-5 (Ance-5)
- Ance-4 (Ance-4)
- smal (smoke alarm)
- Ddr (Discoidin domain receptor)
- Cdk1 (Cyclin-dependent kinase 1)
- Diap2 (Death-associated inhibitor of apoptosis 2)
- Acer (Angiotensin-converting enzyme-related)
- CG6873 (uncharacterized protein)
- hyd (hyperplastic discs)
- ptc (patched)
- Arp3 (Actin-related protein 3)
- Gpxl (Glutathione peroxidase-like)
- Ance (Angiotensin converting enzyme)
